Set: Easy Fatigability
Species: Homo sapiens
Database: Harmonizome dataset DisGeNET Gene-Phenotype Associations
Description: Increased susceptibility to fatigue. (Human Phenotype Ontology, HP_0003388)
Link: https://www.disgenet.org/browser/0/1/0/C1837098
Set type: phenotype
Association: gene-phenotype associations curated from genetic association studies
Measurement: genetic association by data aggregation from genome-wide association and other genetic association studies

Genes (74):
- AGK (acylglycerol kinase)
- AGRN (agrin)
- AIP (AHR interacting HSP90 co-chaperone)
- AK9 (adenylate kinase 9)
- ALG14 (ALG14 UDP-N-acetylglucosaminyltransferase subunit)
- ALG2 (ALG2 alpha-1,3/1,6-mannosyltransferase)
- BAG3 (BAG cochaperone 3)
- CALR (calreticulin)
- CASQ1 (calsequestrin 1)
- CDH23 (cadherin related 23)
- CHAT (choline O-acetyltransferase)
- CHRNA1 (cholinergic receptor nicotinic alpha 1 subunit)
- CHRNB1 (cholinergic receptor nicotinic beta 1 subunit)
- CHRND (cholinergic receptor nicotinic delta subunit)
- CHRNE (cholinergic receptor nicotinic epsilon subunit)
- COL13A1 (collagen type XIII alpha 1 chain)
- COLQ (collagen like tail subunit of asymmetric acetylcholinesterase)
- DCC (DCC netrin 1 receptor)
- DNAL4 (dynein axonemal light chain 4)
- DNM2 (dynamin 2)
- DOK7 (docking protein 7)
- DPAGT1 (dolichyl-phosphate N-acetylglucosaminephosphotransferase 1)
- ENG (endoglin)
- FKBP14 (FKBP prolyl isomerase 14)
- GFPT1 (glutamine--fructose-6-phosphate transaminase 1)
- GMPPB (GDP-mannose pyrophosphorylase B)
- GNAQ (G protein subunit alpha q)
- JAG1 (jagged canonical Notch ligand 1)
- JAK2 (Janus kinase 2)
- LAMB2 (laminin subunit beta 2)
- LRP4 (LDL receptor related protein 4)
- MAP3K20 (mitogen-activated protein kinase kinase kinase 20)
- MEN1 (menin 1)
- MGME1 (mitochondrial genome maintenance exonuclease 1)
- MORC2 (MORC family CW-type zinc finger 2)
- MPL (MPL proto-oncogene, thrombopoietin receptor)
- MTMR14 (myotubularin related protein 14)
- MUSK (muscle associated receptor tyrosine kinase)
- MYO9A (myosin IXA)
- MYPN (myopalladin)
- NTN1 (netrin 1)
- PNPLA2 (patatin like domain 2, triacylglycerol lipase)
- POLG (DNA polymerase gamma, catalytic subunit)
- POLG2 (DNA polymerase gamma 2, accessory subunit)
- POMT1 (protein O-mannosyltransferase 1)
- PRKAR1A (protein kinase cAMP-dependent type I regulatory subunit alpha)
- PYROXD1 (pyridine nucleotide-disulphide oxidoreductase domain 1)
- RAD51 (RAD51 recombinase)
- RAPSN (receptor associated protein of the synapse)
- RRM2B (ribonucleotide reductase regulatory TP53 inducible subunit M2B)
- RYR1 (ryanodine receptor 1)
- SCN4A (sodium voltage-gated channel alpha subunit 4)
- SDHA (succinate dehydrogenase complex flavoprotein subunit A)
- SDHAF1 (succinate dehydrogenase complex assembly factor 1)
- SDHB (succinate dehydrogenase complex iron sulfur subunit B)
- SDHD (succinate dehydrogenase complex subunit D)
- SLC18A3 (solute carrier family 18 member A3)
- SLC25A1 (solute carrier family 25 member 1)
- SLC25A4 (solute carrier family 25 member 4)
- SLC5A7 (solute carrier family 5 member 7)
- SNAP25 (synaptosome associated protein 25)
- STIM1 (stromal interaction molecule 1)
- SURF1 (SURF1 cytochrome c oxidase assembly factor)
- SYT2 (synaptotagmin 2)
- TDP2 (tyrosyl-DNA phosphodiesterase 2)
- TET2 (tet methylcytosine dioxygenase 2)
- TGFB1 (transforming growth factor beta 1)
- TMEM126B (transmembrane protein 126B)
- TPM2 (tropomyosin 2)
- TPM3 (tropomyosin 3)
- TWNK (twinkle mtDNA helicase)
- TYMP (thymidine phosphorylase)
- USP7 (ubiquitin specific peptidase 7)
- VAMP1 (vesicle associated membrane protein 1)
